Organism: Rattus norvegicus
Source: Alliance of Genome Resources disease annotations
Evidence codes: IEA electronic annotation

Associated genes (1):
- Pign (phosphatidylinositol glycan anchor biosynthesis, class N): implicated via orthology, IEA based on PIGN (Hsa)

Disease: multiple congenital anomalies-hypotonia-seizures syndrome 1
A multiple congenital anomalies-hypotonia-seizures syndrome that is characterized by neonatal hypotonia, lack of psychomotor development, seizures, dysmorphic features, and variable congenital anomalies involving the cardiac, urinary, and gastrointestinal systems and has material basis in homozygous mutation in the PIGN gene on chromosome 18q21.
Identifier: DOID:0080138
Synonyms: glycosylphosphatidylinositol biosynthesis defect 3; GPIBD3; MCAHS1
Parent terms: is a autosomal recessive disease; is a multiple congenital anomalies-hypotonia-seizures syndrome
